Organism: Mus musculus
Source: DoRothEA, low-confidence levels D and E
Confidence scale: A (highest, curated) to E (lowest, predicted from motifs or co-expression)

Confidence E, negative mode of regulation (4):
Dact1 Mef2c Dact3 Dact2

Confidence E, positive mode of regulation (763):
Hr, Eif4g3, Asb11, Rsrp1, Comt, Asmt, Ankrd24, Pex5, Ubqlnl, Selenoi, Uqcrh, Ifna5, Kcnj4, Tulp3, Dazap1, Slc18a1, Il2ra, Polr3d, Synpo2l, Lmod2, Caprin2, Cc2d1a, Nudt18, Vgll2, Mfhas1,
Slc43a2, Pik3r5, Setd5, Flt3, Tlr8, Rcc2, Chd5, Mybbp1a, Brca2, Kank2, BC051019, Mrpl34, Cep192, Eef1e1, Abcc1, Ifna7, Mcemp1, Mid1, Cd81, Dapk3, Mical3, Defb15, Fancf, Osbpl1a, Myh1,
Myh8, Hormad2, Hoxc13, Serpinb6e, Mbtps2, Kcnq1, Crmp1, Ndufa12, Rbks, Zfp78, Ralbp1, Fam217a, Csrp3, Chp2, Tubb4a, Smchd1, Hoxa9, Rap1gap, Ptpra, Nelfa, Cfap61, Hspa1a, Mmp14, Rab36, Rapgef5,
Sgcz, Ctnnb1, Zfp280b, Kazn, Mrpl23, Flywch1, Capza3, Tvp23b, Pfkp, Arpp21, Sun1, Adcy2, Lpin1, Kank1, Ptprm, Clec12a, Nol9, Uty, Pax1, Fshb, Cyp4a30b, Spsb1, Rnase9, Prnp, Smyd1,
Cdh12, Klhl40, Psma8, Mylk3, Sel1l3, Trpm5, Tnfrsf13b, Resf1, Napg, Raf1, Cst9, Or4n5, Bmp6, Mrgprg, Casp14, Cplane2, Plaa, Nlgn2, Meiob, Kcnj12, Trib2, Ckm, Hnrnpc, Umad1, Ly6g6c,
Smg1, Dcaf8l, Cyp4a32, Itpr2, Acot7, Trdn, Kdm6b, Wrap73, Plcb4, Nlrp1a, Semg1, Arhgef10, Tex15, Lin28a, Prmt8, Washc1, Ghrl, Cntln, Saxo1, Map2k2, Tango2, Serpinb6b, Svil, Clec4b1, Csnk1g2,
Tnnt2, Mtap, Wdr81, Ankrd65, Prpsap2, Strap, Ifna6, Nmrk2, Oxnad1, Myo9b, Cln8, Bnip3l, Sox6, Ddost, Slc45a1, Pde3b, Rbm11, Prkaca, Alkbh5, Tedc2, Acta1, Sftpa1, Actc1, Aicda, Arl5b,
Tpm2, Shisa6, Tnnc1, Nfib, Slc35g3, Fgl1, Spock3, Nppa, Dctn5, Efnb3, Elp4, Slit2, Hes2, Etv1, Parp2, Chd8, Cyp4a31, Bcl2l14, Tnp2, Cyp4f15, Hjv, Mib2, Cyp4f40, Jarid2, Dmd,
Chrna7, Ppp1r3b, Atp6v1c2, Acsm1, Pitpnm3, Isg15, Fgfrl1, Nedd9, Chn2, Myf6, Baiap3, Csgalnact1, Wscd1, Wfikkn1, Myl3, Krt35, Evc2, Ccdc171, Fgd4, Svs3a, Muc15, Nrap, Bmp10, Xirp2, Fbxo25,
Zfp213, Ascl3, Rpl3l, Camkv, Kat14, Erich1, Clcn6, Etl4, Gfod1, Tfap2a, Klre1, Bfsp1, Tnks, Clec4a2, Btbd3, Arpc4, Yju2b, Serpinb6c, Asb10, Clec4a3, Rere, Rhbdf1, Gtf3c2, Myh7, Trim16,
Rrm2, Cacna1a, Med15, Pkmyt1, Cage1, Tnnc2, Tpm4, Gmnn, Snrpn, Nop56, Abhd8, Or56b35, Stxbp2, Ap2a2, Mfap4, Mylpf, Syt9, Mageb4, Grpr, Tgif1, Bnc2, Sephs1, Or10h28, Slco1b2, Fbxl5,
Mfap2, Rbfox1, Slc6a19, Pex14, Mb, Id3, Rbm24, Etfbkmt, Acrbp, Slc4a7, Or11a4, Acin1, Paqr9, Tcap, Grm7, Eef1a2, Ppp1r1c, Il33, Dzank1, Ifna15, Kcnip4, Pde6b, Arl4a, Vps16, Ifnab,
Rcl1, Znrf4, Lrrc14b, Hpcal1, Or10c1, Defb29, Dnah3, Zfp941, Crls1, Specc1, Kif17, Mcm8, Rnf212, Hspb7, Ifitm10, Tnpo2, Fam216b, Ano3, Pi4k2b, Grcc10, Dhrs7c, Tnfaip1, Dhx15, Pld6, Mrc1,
Snph, Fgfr4, Afg3l2, Saa4, Ctnna3, Pcm1, Tmem114, Smarca2, Pdpk1, Add1, H1f6, Crtc1, Nscme3l, Qdpr, Acsm2, Gmds, Rdh14, Rab5a, Spef1, Mtpap, Fermt1, Rnase4, Dusp4, Nphp4, Slc17a3,
Kdm4c, Creb5, Fblim1, Adprm, Sh2d4a, Chrnb1, Prr36, Myl7, Plxdc2, Olfml1, Edn1, Mtif3, Sh3kbp1, Mmel1, Nrip2, Aloxe3, Nherf2, Hba-a2, Plcz1, Stx18, Serpinb6a, Npm2, Epb41l3, Pi4ka, Myod1,
Nkx2-4, Ern2, Kif13b, Ifna13, Pik3c2a, Eno3, Trim54, Smg6, Glp2r, Serpinb6d, Smarca4, Cyp4f14, Trim68, Mnt, Plin4, Tmem18, Trmt9b, Scnn1a, Sbk2, Prss33, Abhd17a, Wnk1, Mex3d, Rslcan18, Hccs,
Rogdi, Haus8, Nt5c1b, Fancb, Bclaf3, Spdye4b, Prss22, Mybpc3, Ppp4r1, Cd83, Il17rc, Tnfrsf19, Tsg101, Ifna16, Eps15l1, Galnt15, Sall2, Prr30, Klrh1, Myh6, Ang2, Chodl, Fam20c, Hic2, Sh3bp5,
Acap1, Mtmr9, Napb, Fitm1, Irf4, Xirp1, Fbxo40, Epb41, Crlf1, Dlg4, Greb1, Trim66, Krt2, Zfp65, Sez6l2, Mtus1, Sfmbt2, Plcl2, Aldoa, Cdrt4, Phf12, Tekt5, Or52l1, Trim3, Ak3,
Rassf2, Fancd2, Zbtb4, Dcaf15, Adam28, Hba-x, Apobec2, Nav2, Tceanc, Alkbh7, Lsm5, Sh3bp2, Brsk2, Tnnt1, Sp4, H2-Q5, Klhl41, Tnrc18, Clec4b2, Dok2, Chrm2, Eef2, Ifna11, Ints1, Gna12,
Defb22, Mlip, Marchf11, Myl2, Tnfrsf18, Tm9sf1, Mgst1, Adap1, Mycn, Lpar5, Gata4, Best2, Or2j3, Mfsd12, Ang, Pdpn, Myom3, Nudt5, Tmem14c, Sh3yl1, Ifna9, Cables1, Tmem107, Ube2j2, Gpr162,
Fam110a, Upf2, Ltbr, Rbm17, Kctd1, Slx4, Usp7, Rnf212b, Rpgrip1, Fam53a, Pgp, Tas2r120, Dennd1c, Thoc5, Itgad, Snx13, Pdx1, Hes7, Pcsk2, Tbx5, Ang4, Smco1, Grid2ip, Coxfa4, Iqsec1,
Tas2r136, Dlc1, Tbc1d5, Nlrp1b, H2bc14, Ankrd1, Kif18a, Or56b34, Cstdc2, Lag3, Sdk1, Plekha7, Dmtn, Asb15, Podnl1, Upf1, Rrm1, Adamdec1, Ifna12, Zfp558, Tnfrsf1a, Hic1, Krtap11-1, Grip2, Ube2i,
Mrfap1, Med16, Arhgap12, Pdlim2, Sbf2, Arl6ip1, Unc45b, Spata13, Tspan13, Top3b, Ppm1f, Dnmt1, Rhog, Ppp1r8, Mpdz, Klrk1, Camta2, Smpx, Ifna2, Nsd2, Kcnj11, Thsd7a, Clec2m, Chmp7, Or51b4,
3425401B19Rik, Rpp21, Keap1, Cbs, Slc25a37, Adi1, Slc29a4, Ak2, Thumpd1, Nkx2-2, Slc25a42, Tex26, Hdac1, Ang6, Mypn, Net1, Bphl, Slc2a9, Hacd4, Tmem39b, Rftn1, Srebf1, Cnot7, Ifna14, Nsfl1c,
Hspa1b, Tmem11, Lmo3, Ppp1r3a, Ly6g5c, Il12rb1, Paqr4, Tpo, Tax1bp1, Ddx49, Pum1, Myoz2, Cluh, Hba-a1, Trappc2, Midn, Rab40c, Gpr139, Mad2l2, Grin3b, Brd9, Alk, Otof, Hs3st1, H2-Eb2,
Klri2, Gtf2h4, Nxt1, Tlcd3a, Ift140, Frmd4a, Igf2, Zbtb14, Cox6a2, Fbxw9, Slc39a2, Svs3b, Vps13d, Cdc25b, Arhgap28, Sycp2l, Trim63, Slc17a2, Rab8a, Smc6, Brd4, Jag1, Khsrp, Tnni3, Rin2,
Frem1, Wdr35, Csn3, Krt6b, Hhatl, Camkk1, Usp48, Ampd3, Rock1, Cntrob, Shbg, Ankle1, Crppa, Sel1l2, Scml2, Dnajc1, Hs1bp3, Lypd4, Lyl1, Wnt5b, Slc39a12, Alpk2, Krt6a, Myl1, Insc,
Gp1ba, Apbb1, Evi5l, Ranbp6, Uts2, Disp3, Pde4c, Atp6v0a4, Rab11fip3, Sbno2, Tmc7, Dnaaf5, Ldlrad4, Zdhhc13, Mapk8ip3, Cyp4a10, Tomm7, Trp73, Pcyt1b, Nipa2, Spire1, U2af1, Ifna1, Or1d2, Abca7,
Col28a1, Plcb1, Nppb, Vsnl1, H2-T13, Ndufb6, Trmt44, Lrrc10, Plin3, Aldoart2, Syap1, Fbxo6, Shd, Agr3, Itih5, Jpt2, Zdhhc21, Rfx3, Gnal, Ang5, Camk2a, Nup98, Hs3st3a1, Fgf11, Nup210,
Actn2, 2300002M23Rik, Tubal3, Vldlr, Cramp1, Fgf20, 1700067K01Rik, Itfg2, Dffb, Ifna4, Icam1, Atp1a3, Tekt3, Txnrd2, Zswim4, Kdm5a, Spdye4a, Bmal1, Dyrk4, Rasal3, Clec4a4, Tecrl, Aldoart1, Lurap1l, Cd70,
Klri1, Rimklb, Kbtbd11, Ndufb9, Gpr158, Defb34, Lmcd1, Ano2, Nxn, Btbd2, Trdmt1, Banf2, Pafah1b1

Transcription factor: Nkx2-5 (NK2 homeobox 5)
